Organism: Gallus gallus
Source: Gene Ontology annotations
Aspect: biological process
Evidence codes: IEA electronic annotation

Genes annotated directly (1):
- POT1 (protection of telomeres 1): involved in, IEA

GO term: telomere assembly
A cellular process that results in the aggregation, arrangement and bonding together of a set of components to form a telomere at a non-telomeric double-stranded DNA end. A telomere is a terminal region of a linear chromosome that includes telomeric DNA repeats and associated proteins.
Identifier: GO:0032202
Synonyms: telomere formation
Parent terms: is a cellular component assembly; is a telomere organization
